metanephric smooth muscle tissue development
Bos taurus, Gene Ontology annotations

The process whose specific outcome is the progression of smooth muscle in the metanephros over time, from its formation to the mature structure.

Identifier: GO:0072208
Parent terms: is a kidney smooth muscle tissue development; part of metanephros development
Aspect: biological process
Evidence codes: IEA electronic annotation; ISS sequence or structural similarity

Genes annotated directly (1):
- OSR1 (odd-skipped related transcription factor 1): involved in, ISS; IEA
